# membrane protein complex

Organism: Escherichia coli K-12
Source: Gene Ontology annotations
Aspect: cellular component
Further genes annotated only to more specific terms: 324
Evidence codes: IPI physical interaction

Any protein complex that is part of a membrane.

Genes annotated directly (3):
- ftsH (ATP-dependent zinc metalloprotease FtsH): part of, IPI with hflC, hflK PMID:8947034
- hflC (regulator of FtsH protease): part of, IPI with ftsH, hflK PMID:8947034
- hflK (regulator of FtsH protease): part of, IPI with ftsH, hflC PMID:8947034

Identifier: GO:0098796
Parent terms: is a protein-containing complex; part of membrane
Child terms with annotated genes: proton-transporting two-sector ATPase complex (9); NADH dehydrogenase complex (14); proton-transporting two-sector ATPase complex, proton-transporting domain (1); respiratory chain complex II (succinate dehydrogenase) (4); fumarate reductase complex (4); pore complex (5); plasma membrane protein complex (213); outer membrane protein complex (3); transmembrane transporter complex (286); Bam protein complex (5)
